protein-folding chaperone binding
Mus musculus, Gene Ontology annotations

Binding to a chaperone protein, a class of proteins that bind to nascent or unfolded polypeptides and ensure correct folding or transport.

Identifier: GO:0051087
Synonyms: chaperone protein binding
Parent terms: is a protein binding
Child terms with annotated genes: Hsp70 protein binding (64)
Aspect: molecular function
Evidence codes: IBA biological aspect of ancestor; IDA direct assay; IEA electronic annotation; IPI physical interaction; ISO sequence orthology; ISS sequence or structural similarity

Genes annotated directly (26):
- Ahr (aryl-hydrocarbon receptor): enables, IPI with UniProtKB:P08238 PMID:15581363
- Tsacc (TSSK6 activating co-chaperone): enables, IEA; ISS; IBA; ISO
- Bag1 (BCL2-associated athanogene 1): enables, IEA; IBA
- Stub1 (STIP1 homology and U-Box containing protein 1): enables, IBA; ISO; IEA
- Fnip1 (folliculin interacting protein 1): enables, ISS; IBA; IEA; ISO
- Timm44 (translocase of inner mitochondrial membrane 44): enables, IEA; IBA; ISO
- Dnajc10 (DnaJ heat shock protein family (Hsp40) member C10): enables, IDA PMID:18653895; IEA; ISO
- Ksr1 (kinase suppressor of ras 1): enables, IPI with UniProtKB:P07900 PMID:10409742
- Bag5 (BCL2-associated athanogene 5): enables, IEA; IBA; ISO; ISS PMID:15603737
- Fnip2 (folliculin interacting protein 2): enables, ISS; IBA; IEA; ISO
- Hspe1-rs1 (heat shock protein 1 (chaperonin 10), related sequence 1): enables, IBA; ISO
- Scarb2 (scavenger receptor class B, member 2): enables, IPI with Hspa1a PMID:27789271
- Bag4 (BCL2-associated athanogene 4): enables, IEA; IBA
- Dnaja1 (DnaJ heat shock protein family (Hsp40) member A1): enables, ISS; IBA; IEA; ISO
- Dnajb9 (DnaJ heat shock protein family (Hsp40) member B9): enables, IDA PMID:11836248; IBA
- Sdf2l1 (stromal cell-derived factor 2-like 1): enables, IEA; ISO PMID:23444373
- Vwf (Von Willebrand factor): enables, ISS; ISO
- Dnajc1 (DnaJ heat shock protein family (Hsp40) member C1): enables, IDA PMID:12065409
- Bax (BCL2-associated X protein): enables, IPI with Dnaja1 (happens during cellular response to stress) PMID:14752510; IPI with Park7 (happens during cellular response to stress) PMID:14752510; ISO; IEA
- Hspe1 (heat shock protein 1 (chaperonin 10)): enables, ISS; IBA; ISO
- Erp29 (endoplasmic reticulum protein 29): enables, IBA; ISO; IEA
- Tuba1a (tubulin, alpha 1A): enables, IDA PMID:20603323
- Dnaaf6rt (dynein axonemal assembly factor 6, retrotransposed): enables, IDA PMID:24421334; IEA
- Dnajc3 (DnaJ heat shock protein family (Hsp40) member C3): enables, IDA PMID:16923392; IPI with Hspa5 PMID:18923430; IBA
- Hes1 (hes family bHLH transcription factor 1): enables, IDA PMID:16314515
- Bag3 (BCL2-associated athanogene 3): enables, IEA; ISS; IBA; ISO

Genes annotated directly: enables, ISS; IEA; ISO (5):
- Sod1 (superoxide dismutase 1, soluble)
- Grn (granulin)
- Ficd (FIC domain containing)
- Gnb5 (guanine nucleotide binding protein (G protein), beta 5)
- Dnajc9 (DnaJ heat shock protein family (Hsp40) member C9)

Genes annotated directly: enables, ISO (38):
Atp1a3 Tsc1 H2-M10.1 H2-Q1 H2-M2 Cdkn1b Tg Plg H2-T23 H2-M10.2 Hspa8 Slc12a2 H2-L Dlst Atp7a H2-Q4 Bin1 Syvn1 Usp13 Cdc37 St13 H2-D1 Stmn3 H2-M10.4 H2-K1
Birc5 Stip1 H2-Q2 Sacs H2-Q6 Mapt Pdpn Lbr H2-Q10 H2-Q7 H2-Q8 H2-M3 App

Genes annotated directly: enables, IEA; ISO (24):
- Timm10 (translocase of inner mitochondrial membrane 10)
- Slc25a17 (solute carrier family 25 (mitochondrial carrier, peroxisomal membrane protein), member 17)
- Hspb6 (heat shock protein family B (small) member 6)
- Get4 (golgi to ER traffic protein 4)
- Dnajb2 (DnaJ heat shock protein family (Hsp40) member B2)
- Ahsa1 (AHA1, activator of heat shock protein ATPase 1)
- Tert (telomerase reverse transcriptase)
- Bag2 (BCL2-associated athanogene 2)
- Cdc25a (cell division cycle 25A)
- Pacrg (PARK2 co-regulated)
- Prkn (parkin RBR E3 ubiquitin protein ligase)
- Cp (ceruloplasmin)
- Alb (albumin)
- Cftr (CF transmembrane conductance regulator)
- Trp53 (transformation related protein 53)
- Rnf207 (ring finger protein 207)
- Lrp2 (low density lipoprotein receptor-related protein 2)
- Atp1a2 (ATPase, Na+/K+ transporting, alpha 2 polypeptide)
- Wrap53 (WD repeat containing, antisense to Trp53)
- Amfr (autocrine motility factor receptor)
- Fgb (fibrinogen beta chain)
- Birc2 (baculoviral IAP repeat-containing 2)
- Dnajb1 (DnaJ heat shock protein family (Hsp40) member B1)
- Timm9 (translocase of inner mitochondrial membrane 9)

Genes annotated directly: enables, ISO; IEA (9):
- Atp1a1 (ATPase, Na+/K+ transporting, alpha 1 polypeptide)
- Bak1 (BCL2-antagonist/killer 1)
- Ctsc (cathepsin C)
- Hspa2 (heat shock protein family A (Hsp70) member 2)
- Hspa9 (heat shock protein family A (Hsp70) member 9)
- Ogdh (oxoglutarate (alpha-ketoglutarate) dehydrogenase (lipoamide))
- Prnp (prion protein)
- Sgtb (small glutamine-rich tetratricopeptide repeat (TPR)-containing, beta)
- Tfrc (transferrin receptor)

Genes annotated directly: enables, IBA (4):
- Dnajb13 (DnaJ heat shock protein family (Hsp40) member B13)
- Dnajb3 (DnaJ heat shock protein family (Hsp40) member B3)
- Ptges3 (prostaglandin E synthase 3)
- Ptges3l (prostaglandin E synthase 3 like)

Genes annotated directly: enables, IEA (7):
- Hscb (HscB iron-sulfur cluster co-chaperone)
- Ahsa2 (AHA1, activator of heat shock protein ATPase 2)
- Sugt1 (SGT1, suppressor of G2 allele of SKP1 (S. cerevisiae))
- Dnaaf6 (dynein axonemal assembly factor 6)
- Grpel2 (GrpE-like 2, mitochondrial)
- Grpel1 (GrpE-like 1, mitochondrial)
- Mlec (malectin)

Genes annotated directly: enables, IBA; IEA; ISO (10):
Dnaja4, Hspd1, Dnajb7, Ubl4a, Dnajb8, Pfdn6, Dnajb4, Dnajb5, Dnajb6, Dnaja2

Further genes annotated to more specific terms (39):
Cyp27a1, Nup62, Iqcg, Dnajc2, Fkbp1a, Stau2, Dnlz, Hdac8, Ppef2, Ppp5c, 4930503B20Rik, Gpr37, Hikeshi, Fgf1, Dnajb12, Snca, Ago2, Mettl21a, Dnajc8, Cdk1, Dnajb14, Cyp2e1, Cd24a, Dnaja3, Bag6,
Creb1, Ppid, Ern1, Nod2, Dmp1, Cyp1a1, Cyp2b10, Ttc4, Dnajc18, Nr3c1, Pglyrp1, Spn, Rps3, Mvd
